Kinase: NRBP2 (nuclear receptor binding protein 2)
Organism: Homo sapiens
Source: KEA3, prePPI library
Content: binding partners predicted by PrePPI

Interacting proteins (264):
JAK2, AAK1, CDK5, PRKACA, PRKY, BAG3, SIX1, CDKL2, CCNG1, PAK4, TP53, PRKX, TERF1, SIRT1, YWHAQ, RAP1B, PLA2G6, NEK8, CASP3, NPR1, TGFBR1, PDPK1, GRK2, MYLK, NR4A2,
LIMK1, MAST3, PKN1, JUN, MKNK1, TRAF6, MAP3K19, PLK1, PXK, MAP3K5, NEK10, MYLK3, ITK, MAP3K6, SRC, CNPPD1, RAPGEF3, MARK4, STAT5A, CAMK1D, ULK1, EPHA7, EGFR, DLX1, PRKCI,
PPFIA4, SGK3, PTPRF, CSNK2A1, TSSK6, MINK1, PRKCE, MATK, HIPK2, NTRK1, ULK3, PRKCZ, YWHAB, NIM1K, PAK6, MAST2, AKT2, PRKCD, PHKG1, STK25, NUAK1, PDPK2P, BRSK1, CAMK2G, CCND1,
MAP4K3, TNK2, RIPK2, STRADB, CSNK1A1, HRAS, SHC1, CSNK1G3, BMX, SFN, GRK1, SPEG, NOTCH1, MARK2, CCNO, MSH2, PNCK, HTT, ESR2, ERBB3, FYN, HIPK3, IKBKE, OXSR1, HIPK4,
RAF1, KIT, ABL1, PPT1, SCYL3, MAP3K13, EPHA5, CCNYL1, FGFR2, NEDD1, GRK5, TSC22D4, MAPK3, MAP2K2, MAPK4, PRKCA, TGFB3, SIX4, ILK, GRB2, RASA1, STK11, ERBB4, AGT, GSK3A,
LIMK2, MAP3K3, RPS6KB1, YWHAZ, NEK3, CSNK1E, SCYL1, PRKCQ, PAN2, MAST4, DCLK2, FES, IRAK1, CAMKK1, PTK6, MAP3K12, NEK5, DAPK1, BARHL1, GRK7, YWHAE, AURKA, ADNP, RPS6KA2, ACVR1,
EPHA10, PRKAR2A, ERN2, GRK4, MYLK4, MAPK8IP2, APP, SCRIB, CSNK1A1L, RPS6KC1, CDK5R1, BCL2, PPP1R12C, RIPK1, STAT5B, COQ8A, IKBKB, ABL2, PTK2B, PAK5, NRBP1, WNK2, CHUK, MAP4K2, PRKD1,
CCNT1, CABLES2, GAK, LRRK2, DIPK1B, PRKAA1, MAP3K14, TRIB3, CDK5R2, MAP3K10, RBBP4, MAST1, RHOA, MAP3K11, NEK7, CDK2, PSKH1, STK3, CDK11A, CCNY, ACVR1C, PIK3R2, PAK1, CAMK2A, ROCK1,
MAPK8IP3, ESR1, MAPK8, STK32C, DAPK2, PKN3, PSEN1, ITSN1, PIM3, PCSK6, ACVR2B, MAP3K21, BRAF, ATM, STAT1, KRAS, PTK2, MAP4K1, SNCA, MAPKAPK5, NEFL, NEK4, ULK2, MARK3, PDK1,
PRKD3, CABLES1, DCLK1, AKT1, CCNP, MAP2K1, RPS6KB2, CCNB1, PSKH2, KALRN, PRKG1, GSK3B, MAP3K4, SCYL2, PPP1R16A, CACNA1A, MAP3K7, CCNE1, ADCK5, PHKG2, PRKAR1B, BCL2L1, NRBP2, VEGFB, NUAK2,
LIG4, CCND3, ADORA2A, CIT, CCNA2, TP73, PRAG1, PRKCB, MAP2K7, PAK2, CCNL2, PRKACB, GCLC, TESK1
